GO term: nuclear steroid receptor activity
Species: Bos taurus
Database: Gene Ontology annotations
Description: A nuclear receptor activity regulated by steroid binding and modulating the transcription of specific gene sets transcribed by RNA polymerase II.
Identifier: GO:0003707
Parent terms: is a nuclear receptor activity
Child terms with annotated genes: nuclear glucocorticoid receptor activity (1); nuclear estrogen receptor activity (4)
Aspect: molecular function
Evidence codes: IDA direct assay; IEA electronic annotation; ISS sequence or structural similarity

Genes annotated directly (2):
- NR5A1 (nuclear receptor subfamily 5 group A member 1): enables, IDA PMID:8463279
- ABHD2 (abhydrolase domain containing 2, acylglycerol lipase): enables, ISS

Genes annotated directly: enables, IEA (12):
RXRG OR51E2 RXRA PGR AR RXRB ESRRG ESR1 HNF4G ESR2 ESRRA ESRRB

Further genes annotated to more specific terms (3):
- GPER1 (G protein-coupled estrogen receptor 1)
- NR3C1 (nuclear receptor subfamily 3 group C member 1)
- PDE3A (phosphodiesterase 3A)
